# MTRF1L

Organism: Homo sapiens
Source: Harmonizome dataset Pathway Commons Protein-Protein Interactions
Set type: interacting protein
Association: protein-protein associations from low-throughput or high-throughput protein-protein interaction data
Measurement: association by data aggregation

mitochondrial translational release factor 1-like. The protein encoded by this gene plays a role in mitochondrial translation termination, and is thought to be a release factor that is involved in the dissociation of the complete protein from the final tRNA, the ribosome, and the cognate mRNA. This protein acts upon UAA and UAG stop codons, but has no in vitro activity against UGA, which encodes tryptophan in human mitochondrion, or, the mitochondrial non-cognate stop codons, AGA and AGG. This protein shares sequence similarity to bacterial release factors. Pseudogenes of this gene are found on chromosomes 4, 8, and 11. Alternative splicing results in multiple transcript variants. [provided by RefSeq, Sep 2014] (NCBI Entrez Gene Database, 54516)

Genes (4):
SUCLG1 HNF4A SUCLG2 UBC

Link: http://www.ncbi.nlm.nih.gov/gene/54516
